DNA topoisomerase type I (single strand cut, ATP-independent) activity
Drosophila melanogaster, Gene Ontology annotations

Catalysis of a DNA topological transformation by transiently cleaving one DNA strand at a time to allow passage of another strand; changes the linking number by +1 per catalytic cycle.

Identifier: GO:0003917
Synonyms: type I DNA topoisomerase activity; type I topoisomerase activity
Parent terms: is a DNA topoisomerase activity
Aspect: molecular function
Evidence codes: IBA biological aspect of ancestor; IDA direct assay; IEA electronic annotation

Genes annotated directly (3):
- Top1 (Topoisomerase 1): enables, IDA PMID:1335568; IDA PMID:27582462; IDA PMID:6294622; IEA; 1 more
- Top3alpha (Topoisomerase 3alpha): enables, IEA; IBA
- Top3beta (Topoisomerase 3beta): enables, IDA PMID:12023976; IDA PMID:27582462; IEA; IBA

Complexes and other annotated entities (1):
- TDRD3-TOP3B type IA topoisomerase complex: enables, IDA PMID:27582462
